Organism: Sus scrofa
Source: Gene Ontology annotations
Aspect: biological process
Evidence codes: IEA electronic annotation

Genes annotated directly: involved in, IEA (6):
ITGAV, NFKBIA, ITGB3, ADIPOQ, PPARA, ABCA5

GO term: negative regulation of macrophage derived foam cell differentiation
Any process that decreases the rate, frequency or extent of macrophage derived foam cell differentiation. Macrophage derived foam cell differentiation is the process in which a macrophage acquires the specialized features of a foam cell. A foam cell is a type of cell containing lipids in small vacuoles and typically seen in atherosclerotic lesions, as well as other conditions.
Identifier: GO:0010745
Parent terms: is a regulation of macrophage derived foam cell differentiation; is a negative regulation of cell differentiation
Regulates: negatively regulates macrophage derived foam cell differentiation
